Organism: Homo sapiens
Source: Harmonizome dataset GO Molecular Function Annotations 2023
Set type: molecular function
Association: gene-molecular function associations from curated gene annotations
Measurement: association by literature curation

Genes (43):
- ANGEL1 (angel homolog 1)
- ERCC4 (ERCC excision repair 4, endonuclease catalytic subunit)
- TREX1 (three prime repair exonuclease 1)
- APEX1 (apurinic/apyrimidinic endodeoxyribonuclease 1)
- TOE1 (target of EGR1, exonuclease)
- TRIR (telomerase RNA component interacting RNase)
- TATDN1 (TatD DNase domain containing 1)
- POLG (DNA polymerase gamma, catalytic subunit)
- RAD9A (RAD9 checkpoint clamp component A)
- POLRMT (RNA polymerase mitochondrial)
- TREX2 (three prime repair exonuclease 2)
- NOCT (nocturnin)
- ERI3 (ERI1 exoribonuclease family member 3)
- RAD50 (RAD50 double strand break repair protein)
- EXOSC3 (exosome component 3)
- EXOSC7 (exosome component 7)
- USB1 (U6 snRNA biogenesis phosphodiesterase 1)
- EXOSC5 (exosome component 5)
- XRN2 (5'-3' exoribonuclease 2)
- REXO4 (RNA exonuclease 4)
- EXD2 (exonuclease 3'-5' domain containing 2)
- WRN (WRN RecQ like helicase)
- EXOSC4 (exosome component 4)
- DIS3 (DIS3 exosome endoribonuclease and 3'-5' exoribonuclease)
- EXD1 (exonuclease 3'-5' domain containing 1)
- REXO2 (RNA exonuclease 2)
- PNPT1 (polyribonucleotide nucleotidyltransferase 1)
- APLF (aprataxin and PNKP like factor)
- ANGEL2 (angel homolog 2)
- DIS3L2 (DIS3 like 3'-5' exoribonuclease 2)
- ISG20 (interferon stimulated exonuclease gene 20)
- CNOT7 (CCR4-NOT transcription complex subunit 7)
- EXOSC9 (exosome component 9)
- PDE12 (phosphodiesterase 12)
- EXOSC2 (exosome component 2)
- ERI1 (exoribonuclease 1)
- POLD1 (DNA polymerase delta 1, catalytic subunit)
- EXOSC10 (exosome component 10)
- MRE11 (MRE11 double strand break repair nuclease)
- DIS3L (DIS3 like exosome 3'-5' exoribonuclease)
- PAN2 (poly(A) specific ribonuclease subunit PAN2)
- ERI2 (ERI1 exoribonuclease family member 2)
- CNOT8 (CCR4-NOT transcription complex subunit 8)

Gene list: 3'-5' exonuclease activity
Catalysis of the hydrolysis of ester linkages within nucleic acids by removing nucleotide residues from the 3' end. (Gene Ontology, GO_0008408)
Link: http://amigo.geneontology.org/amigo/term/GO:0008408
